# protein localization to plasma membrane raft

Organism: Canis lupus familiaris
Source: Gene Ontology annotations
Aspect: biological process
Evidence codes: IDA direct assay; IEA electronic annotation

A process in which a protein is transported to, or maintained in, a location within a plasma membrane raft.

Genes annotated directly (2):
- CAV1 (caveolin 1): involved in, IDA (occurs in basolateral plasma membrane) PMID:12743374
- MYADM (myeloid associated differentiation marker): involved in, IEA

Identifier: GO:0044860
Parent terms: is a protein localization to membrane raft; is a protein localization to cell periphery
